Organism: Escherichia coli K-12
Source: Gene Ontology annotations
Aspect: molecular function
Evidence codes: IEA electronic annotation; NAS non-traceable author statement

Genes annotated directly (2):
- araE (arabinose:H(+) symporter): enables, IEA
- galP (galactose:H(+) symporter): enables, IEA

Complexes and other annotated entities (1):
- Galactofuranose ABC transporter complex: enables, NAS PMID:19744923

Further genes annotated to more specific terms (19):
- frvB (putative PTS enzyme IIBC component FrvB)
- fruB (fructose-specific PTS multiphosphoryl transfer protein FruB)
- frwD (putative PTS enzyme IIB component FrwD)
- mglC (D-galactose/methyl-galactoside ABC transporter membrane subunit)
- manY (mannose-specific PTS enzyme IIC component)
- alsA (D-allose ABC transporter ATP binding subunit)
- fucP (L-fucose:H(+) symporter)
- ptsG (glucose-specific PTS enzyme IIBC component)
- manX (mannose-specific PTS enzyme IIAB component)
- fruA (fructose-specific PTS multiphosphoryl transfer protein FruA)
- agaD (cryptic galactosamine-specific PTS enzyme IID component)
- malX (PTS enzyme IIBC component MalX)
- manZ (mannose-specific PTS enzyme IID component)
- frwB (putative PTS enzyme IIB component FrwB)
- rhaT (rhamnose/lyxose:H(+) symporter)
- ytfR (galactofuranose ABC transporter putative ATP binding subunit)
- fryB (putative PTS enzyme IIB component FryB)
- mngA (2-O-alpha-mannosyl-D-glycerate specific PTS enzyme II)
- mglA (D-galactose/methyl-galactoside ABC transporter ATP binding subunit)

GO term: hexose transmembrane transporter activity
Enables the transfer of a hexose sugar, a monosaccharide with 6 carbon atoms, from one side of a membrane to the other.
Identifier: GO:0015149
Parent terms: is a monosaccharide transmembrane transporter activity
Child terms with annotated genes: fructose transmembrane transporter activity (7); galactose transmembrane transporter activity (5); hexose:proton symporter activity (2); fucose transmembrane transporter activity (2); rhamnose transmembrane transporter activity (1); mannose transmembrane transporter activity (4); ABC-type D-allose transporter activity (1); D-glucose transmembrane transporter activity (2)
